Organism: Rattus norvegicus
Source: Alliance of Genome Resources disease annotations
Evidence codes: IEA electronic annotation

Associated genes (6):
- Krt16 (keratin 16): implicated via orthology, IEA based on KRT16 (Hsa)
- Krt17 (keratin 17): implicated via orthology, IEA based on KRT17 (Hsa)
- Krt6a (keratin 6A): implicated via orthology, IEA based on KRT6A (Hsa), KRT6B (Hsa)
- Krt6c (keratin 6c): implicated via orthology, IEA based on KRT6B (Hsa)
- LOC102553726 (keratin, type II cytoskeletal 6A-like): implicated via orthology, IEA based on KRT6A (Hsa), KRT6B (Hsa)
- LOC120093742 (keratin, type II cytoskeletal 6A-like): implicated via orthology, IEA based on KRT6A (Hsa), KRT6B (Hsa)

Disease: pachyonychia congenita
A syndrome that is characterized by hypertrophic nails and hyperkeratosis of the hands and feet and has material basis in gene mutations that result in changes in keratin.
Identifier: DOID:0050449
Synonyms: congenital pachyonychia; congenital pachyonychias; pachyonychia congenita syndrome; PC-K6A
Parent terms: is a autosomal dominant disease; is a ectodermal dysplasia; is a nail disease
Child terms with annotated genes: steatocystoma multiplex (1)
